RUNX3 (Homo sapiens): relations recorded in MSigDB transcription factor motif sets

RUNX3 has its expression controlled by AHR; CRX; ETS2; ETV4; HNF1A; LEF1; MAZ; MYOG; PAX4; PITX2; REPIN1; STAT4; STAT6; UBP1.